NONMMUG017486
Mus musculus, miEAA, NPInter mature

microRNAs (27):
mmu-miR-106b-5p, mmu-miR-1197-3p, mmu-miR-136-5p, mmu-miR-154-5p, mmu-miR-204-5p, mmu-miR-211-5p, mmu-miR-24-3p, mmu-miR-296-5p, mmu-miR-33-5p, mmu-miR-338-3p, mmu-miR-370-3p, mmu-miR-376c-3p, mmu-miR-423-3p, mmu-miR-491-5p, mmu-miR-5124b, mmu-miR-6361, mmu-miR-6369, mmu-miR-6370, mmu-miR-6410, mmu-miR-6413, mmu-miR-6901-5p, mmu-miR-7003-5p, mmu-miR-7220-3p, mmu-miR-7670-3p, mmu-miR-7a-5p,
mmu-miR-7b-5p, mmu-miR-802-5p
